deactivation of mitotic spindle assembly checkpoint
Saccharomyces cerevisiae S288C, Gene Ontology annotations

A positive regulation of the mitotic metaphase/anaphase transition that results from deactivation of the mitotic spindle assembly checkpoint.

Identifier: GO:1902426
Synonyms: mitotic spindle assembly checkpoint silencing; mitotic spindle assembly deactivation
Parent terms: is a negative regulation of mitotic spindle assembly checkpoint signaling
Aspect: biological process
Evidence codes: IGI genetic interaction; IMP mutant phenotype

Genes annotated directly (3):
- CDH1 (Cdh1p): involved in, IMP PMID:25025567
- FIN1 (Fin1p): involved in, IGI with IPL1 PMID:19948764; IMP PMID:19948764
- MND2 (Mnd2p): involved in, IMP PMID:22940250
